decreased protein level during cellular response to nitrogen starvation
Schizosaccharomyces pombe, PomBase single-locus phenotype annotations

A cell phenotype in which the amount of protein measured in a cell during a cellular response to nitrogen starvation is lower than normal. Total protein or a specific protein may be affected.

Identifier: FYPO:0001283
Synonyms: decreased protein level during cellular response to nitrogen depletion; decreased protein level during cellular response to nitrogen deprivation; decreased protein level during nitrogen starvation; reduced protein level during cellular response to nitrogen starvation
Parent terms: is a decreased protein level; is a altered level of substance in cell during nitrogen starvation

Genes whose perturbation gives this phenotype (13):
- tor2 (TORC1 serine/threonine protein kinase Tor2): tor2+ (wild_type, Overexpression, Western blot assay) PMID:20634885
- sty1 (mitogen-activated protein kinase Sty1): sty1-989 (partial_amino_acid_deletion, Not assayed or wild type, Western blot assay) PMID:19366728
- pap1 (DNA-binding transcription factor, oxidative stress-responsive Pap1/Caf3): pap1delta (deletion, reporter gene assay) PMID:19940942; pap1delta (deletion, reporter gene assay) PMID:16202243; pap1delta (deletion, reporter gene assay) PMID:17725619; 2 more
- atf1 (Atf-CREB family transcription factor Atf1): atf1delta (deletion, reporter gene assay) PMID:8557039
- wis1 (mitogen-activated protein kinase kinase Wis1): wis1-982 (amino_acid_mutation, Not assayed or wild type, Western blot assay) PMID:19366728; wis1-558 (amino_acid_mutation, Not assayed or wild type, Western blot assay) PMID:19366728; wis1delta (deletion, reporter gene assay) PMID:8832415
- ggt1 (gamma-glutamyltranspeptidase Ggt1): ggt1--156--421 (partial_nucleotide_deletion, Not assayed or wild type, reporter gene assay) PMID:15765057
- rst2 (DNA-binding transcription factor, glucose starvation sensing, Rst2): rst2delta (deletion, Western blot assay) PMID:34086083; rst2delta (deletion, microscopy) PMID:34086083
- ypt5 (GTPase Ypt5): ypt5-909 (amino_acid_mutation, Not assayed or wild type, Western blot assay) PMID:19366728
- spo14 (GDP/GTP exchange factor Spo14): spo14-B221 (nucleotide_mutation, Not assayed or wild type, Western blot assay) PMID:12631727
- nam1 (ncRNA): nam1-1 (nucleotide_mutation, Not assayed or wild type, Western blot assay) PMID:28765164
- vam6 (guanyl-nucleotide exchange factor Vam6): vam6-532 (fusion_or_chimera, Not assayed or wild type, Western blot assay) PMID:19366728
- ssp2 (AMP-activated serine/threonine-protein kinase catalytic subunit Ssp2): ssp2delta (deletion, Western blot assay) PMID:22375066
- vps11 (HOPs complex subunit Pep5/Vps11): vps11-319 (partial_amino_acid_deletion, Not assayed or wild type, Western blot assay) PMID:19366728
